# MP:0001777 abnormal body temperature homeostasis

Organism: Mus musculus
Source: Enrichr library MGI Mammalian Phenotype 2017
Set type: genes associated with a phenotype

Genes (25):
Arrb2 Apba2 Tacr1 Elovl3 Hadh Htr7 Acss1 Ryr1 Ntsr1 Pou4f3 Otc Slc6a4 Mefv Mep1a Nmbr Adora1 Ache Gabbr1 Cidea Adk Prnp Ucp1 Nox3 Ptger3 Cckar
